# positive regulation of cell motility (GO:2000147)

Organism: Caenorhabditis elegans
Source: WormEnrichr library Coexpression Predicted GO Biological Process 2018
Set type: genes predicted for the term from their co-expression with genes already linked to it

Genes (200):
coh-1 unc-5 eya-1 C17H11.6 hecd-1 lam-2 syd-2 pry-1 unc-2 zoo-1 sup-12 tbx-2 slo-1 csk-1 sma-9 nhr-25 afd-1 ebp-1 unc-70 rbc-1 sax-3 sea-2 dys-1 tol-1 pqn-80
unc-33 grdn-1 dpy-17 rpm-1 daf-3 rrc-1 mel-11 apa-2 toca-1 hmp-1 gex-2 ldb-1 etr-1 apl-1 gid-2 atf-2 dma-1 unc-34 sdn-1 nurf-1 syg-1 tsp-14 sma-1 unc-116 lin-59
lgl-1 sec-16A.2 dyf-1 aat-3 vab-1 cgef-1 nab-1 hmr-1 tub-2 snf-1 unc-51 pkn-1 unc-84 klc-2 lad-2 sam-10 klp-20 blmp-1 cbp-1 myrf-2 plx-1 rgl-1 unc-16 gei-4 cfi-1
par-1 unc-83 gpb-1 sor-1 cdh-3 vps-50 sup-26 rhgf-2 exc-5 syg-2 vav-1 mig-6 egl-38 frm-2 ptrn-1 let-526 nsy-1 pdi-2 ten-1 cdc-25.2 bug-1 src-1 unc-3 acy-3 ccep-290
cdh-4 lrk-1 egl-19 dlg-1 ddr-1 ssl-1 pha-4 egl-44 mig-10 asd-2 pmk-3 tln-1 col-76 ptp-3 dpy-27 ceh-34 zag-1 lit-1 egl-30 efn-4 mrck-1 rho-1 ceh-20 lrp-2 kal-1
ceh-6 syd-1 mig-15 cst-2 stau-1 madd-2 lin-17 hbl-1 phkb-1 aex-3 ced-11 ajm-1 col-121 F43B10.1 F47G4.4 apb-1 daf-19 magi-1 sax-7 che-2 cam-1 gap-2 unc-73 pop-1 atgp-1
vab-3 nsy-4 dgn-1 crb-1 gldi-7 ebax-1 unc-14 zfp-1 fmi-1 gck-4 aqp-2 B0198.3 egl-46 jmjd-3.1 zfh-2 dep-1 unc-115 unc-44 hst-3.2 egl-27 kpc-1 col-99 unc-6 set-16 lrch-1
cnt-2 exc-7 sqt-3 sfrp-1 R09E10.5 twk-11 twf-2 alg-1 clec-78 hch-1 rin-1 F14B4.1 che-3 jac-1 sup-37 ikb-1 spc-1 mig-1 plx-2 ttx-1 chd-3 vab-10 lin-14 hlb-1 shn-1
